protein urmylation
Homo sapiens, Gene Ontology annotations

Covalent attachment of the ubiquitin-like protein URM1 to another protein.

Identifier: GO:0032447
Parent terms: is a protein modification by small protein conjugation
Aspect: biological process
Evidence codes: IBA biological aspect of ancestor; IEA electronic annotation

Genes annotated directly (4):
- CTU1 (cytosolic thiouridylase subunit 1): involved in, IEA
- CTU2 (cytosolic thiouridylase subunit 2): involved in, IEA
- MOCS3 (molybdenum cofactor synthesis 3): involved in, IBA
- URM1 (ubiquitin related modifier 1): involved in, IBA; IEA
